GO term: icosanoid transmembrane transporter activity
Species: Rattus norvegicus
Database: Gene Ontology annotations
Description: Enables the transfer of icosanoids from one side of a membrane to the other.
Identifier: GO:0071714
Synonyms: eicosanoid transmembrane transporter activity
Parent terms: is a lipid transmembrane transporter activity
Child terms with annotated genes: prostaglandin transmembrane transporter activity (11)
Aspect: molecular function
Evidence codes: ISO sequence orthology

Genes annotated directly (2):
- Slc27a1 (solute carrier family 27 member 1): enables, ISO
- Abcc3 (ATP binding cassette subfamily C member 3): enables, ISO

Further genes annotated to more specific terms (11):
Slco3a1 Slc22a7 Slco2a1 Slc22a8 Abcc4 Slc22a6 Slco4a1 Slco1b2 Slco2b1 Slc22a1 Slc22a2
